Organism: Rattus norvegicus
Source: Alliance of Genome Resources disease annotations
Evidence codes: IEA electronic annotation

Associated genes (3):
- Crygd (crystallin, gamma D): implicated via orthology, IEA based on CRYGD (Hsa), Crygd (Mmu)
- Crygf (crystallin, gamma F): implicated via orthology, IEA based on CRYGD (Hsa)
- Cryge (crystallin, gamma E): implicated via orthology, IEA based on CRYGD (Hsa)

Disease: cataract 4 multiple types
A cataract that has material basis in heterozygous mutation in the gamma-D-crystallin gene (CRYGD) on chromosome 2q33.
Identifier: DOID:0110234
Synonyms: CACA; cataract 4; cataract 4, multiple types, with or without microcornea; CCA3; congenital blue dot type cataract, 3; congenital cataract, cerulean type 3
Parent terms: is a autosomal dominant disease; is a cataract
